cellular response to iron ion
Escherichia coli K-12, Gene Ontology annotations

Any process that results in a change in state or activity of a cell (in terms of movement, secretion, enzyme production, gene expression, etc.) as a result of an iron ion stimulus.

Identifier: GO:0071281
Synonyms: cellular response to iron
Parent terms: is a response to iron ion; is a cellular response to metal ion
Aspect: biological process
Evidence codes: IBA biological aspect of ancestor; IDA direct assay; IEP expression pattern

Genes annotated directly (4):
- fecE (ferric citrate ABC transporter ATP binding subunit): involved in, IBA
- fepC (ferric enterobactin ABC transporter ATP binding subunit): involved in, IBA
- fhuC (Fe(3(+)) hydroxamate ABC transporter ATP binding subunit): involved in, IBA
- ftnA (ferritin iron storage protein): involved in, IDA PMID:20015147; IEP PMID:20015147
